# BIOCARTA_PPARG_PATHWAY

Organism: Homo sapiens
Source: MSigDB 2026.2.Hs, BioCarta pathways

Role of PPAR-gamma Coactivators in Obesity and Thermogenesis

Members (8):
MED1, NCOA1, RXRA, PPARGC1A, EP300, LPL, CREBBP, PPARG
